# PTPN11

Organism: Homo sapiens
Source: Enrichr library BioPlex 2017
Set type: proteins that physically interact with the named protein or belong to its complex
Resource: http://bioplex.hms.harvard.edu/

Genes (21):
- CYP1A1 (cytochrome P450 family 1 subfamily A member 1)
- FCGR2A (Fc gamma receptor IIa)
- FGB (fibrinogen beta chain)
- FSD1 (fibronectin type III and SPRY domain containing 1)
- GPX7 (glutathione peroxidase 7)
- GRB2 (growth factor receptor bound protein 2)
- GTF2E2 (general transcription factor IIE subunit 2)
- LGALS3 (galectin 3)
- LGALS9 (galectin 9)
- LUM (lumican)
- MED21 (mediator complex subunit 21)
- MPZL1 (myelin protein zero like 1)
- NOSIP (nitric oxide synthase interacting protein)
- NXT2 (nuclear transport factor 2 like export factor 2)
- OVCA2 (OVCA2 serine hydrolase domain containing)
- PDCD1 (programmed cell death 1)
- SIGLEC5 (sialic acid binding Ig like lectin 5)
- SNRNP27 (small nuclear ribonucleoprotein U4/U6.U5 subunit 27)
- TCEAL1 (transcription elongation factor A like 1)
- THEMIS (thymocyte selection associated)
- TMEM220 (transmembrane protein 220)
